pyloric stenosis
Homo sapiens, Rat Genome Database disease ontology annotations

Narrowing of the pyloric canal with varied etiology. A common form is due to muscle hypertrophy (PYLORIC STENOSIS, HYPERTROPHIC) seen in infants.

Identifier: DOID:12639
Parent terms: is a gastric outlet obstruction
Child terms with annotated genes: hypertrophic pyloric stenosis (15)
Evidence codes: IAGP association of genotype and phenotype

Genes annotated directly (6):
- AMER1 (APC membrane recruitment protein 1): IAGP from ClinVar PMID:25741868
- SLC35A2 (solute carrier family 35 member A2): IAGP from ClinVar PMID:25741868
- DDX3X (DEAD-box helicase 3 X-linked): IAGP from ClinVar PMID:22722829
- CACNA1A (calcium voltage-gated channel subunit alpha1 A): IAGP from ClinVar PMID:26467025
- UPF3B (UPF3B regulator of nonsense mediated mRNA decay): IAGP from ClinVar PMID:16199547
- ALX4 (ALX homeobox 4): IAGP from ClinVar PMID:19692347

Genes annotated directly: IAGP from ClinVar (4):
- MTOR (mechanistic target of rapamycin kinase)
- ARID1B (AT-rich interaction domain 1B)
- RAD21 (RAD21 cohesin complex component)
- TTI2 (TELO2 interacting protein 2)

Further genes annotated to more specific terms (15):
- FLNA (filamin A)
- CLCN4 (Cl-/H+ antiporter 4)
- MAP1B (microtubule associated protein 1B)
- ABCD4 (ATP binding cassette subfamily D member 4)
- CHD7 (chromodomain helicase DNA binding protein 7)
- KMT5B (lysine methyltransferase 5B)
- MRPS34 (mitochondrial ribosomal protein S34)
- NSD2 (nuclear receptor binding SET domain protein 2)
- PAK3 (p21 (RAC1) activated kinase 3)
- FGFR2 (fibroblast growth factor receptor 2)
- NOS1 (nitric oxide synthase 1)
- LINS1 (lines homolog 1)
- FOXF1 (forkhead box F1)
- PLCG1 (phospholipase C gamma 1)
- MAP3K7 (mitogen-activated protein kinase kinase kinase 7)
